Compounds and their targets, Probes & Drugs
Organism: Homo sapiens

PD227067: MAPT (biochemical pActivity 4.4); LMNA (biochemical pActivity 5.45); POLB (biochemical pActivity 6.85)
PD226370: MAPT (biochemical pActivity 4.4); LMNA (biochemical pActivity 7.7)
PD231987: MAPT (biochemical pActivity 4.4); MCL1 (biochemical pActivity 5.33)
WAY-639108: MAPT (biochemical pActivity 4.4); MCL1 (biochemical pActivity 5.46)
PD233832: MAPT (biochemical pActivity 4.4); NPSR1 (biochemical pActivity 5.4)
ML065 Analog: MAPT (biochemical pActivity 4.4); RAB9A (biochemical pActivity 5.25)
dCeMM1: MAPT (biochemical pActivity 4.4); RBM39 (biochemical pActivity 6.4); ALDH1A1 (biochemical pActivity 4.5)
PD234004: MAPT (biochemical pActivity 4.4); THRB (biochemical pActivity 6.1)
PD228596: MAPT (biochemical pActivity 4.4); THRB (biochemical pActivity 8.15); LMNA (biochemical pActivity 4.7)
PD226179: MAPT (biochemical pActivity 4.4); TP53 (biochemical pActivity 4.8)
PD231102: MAPT (biochemical pActivity 4.4); TP53 (biochemical pActivity 6.32)
PD229365: MAPT (biochemical pActivity 4.42)
GNF-PF-5411: MAPT (biochemical pActivity 4.43); CYP3A4 (biochemical pActivity 4.6)
BIBU 1361 dihydrochloride: MAPT (biochemical pActivity 4.43); EGFR (biochemical pActivity 8.52); ERBB2 (biochemical pActivity 6.54)
PD231932: MAPT (biochemical pActivity 4.43); THRB (biochemical pActivity 7.4)
BCR-ABL-IN-7: MAPT (biochemical pActivity 4.45)
PD226622: MAPT (biochemical pActivity 4.45)
PD227600: MAPT (biochemical pActivity 4.45)
PD230420: MAPT (biochemical pActivity 4.45)
(E)-2-Nitrocinnamic acid: MAPT (biochemical pActivity 4.45)
PD230563: MAPT (biochemical pActivity 4.45); ALDH1A1 (biochemical pActivity 6.5); FBA (biochemical pActivity 4.7)
PD230348: MAPT (biochemical pActivity 4.45); DYRK1A (biochemical pActivity 6.37); TDP1 (biochemical pActivity 4.85)
STREPTOVARYCIN C: MAPT (biochemical pActivity 4.45); KDM4E (biochemical pActivity 5.25); FBA (biochemical pActivity 5.2)
WAY-350598: MAPT (biochemical pActivity 4.45); LMNA (biochemical pActivity 5.1); PKM (biochemical pActivity 4.5)
PD226648: MAPT (biochemical pActivity 4.45); RORC (biochemical pActivity 4.8)
WAY-338399: MAPT (biochemical pActivity 4.45); TP53 (biochemical pActivity 4.5)
PD232623: MAPT (biochemical pActivity 4.45); TP53 (biochemical pActivity 5.0)
PD228342: MAPT (biochemical pActivity 4.45); WRN (biochemical pActivity 8.0); NPY2R (cellular pActivity 5.38)
SNAP: MAPT (biochemical pActivity 4.47)
PD227448: MAPT (biochemical pActivity 4.47)
PD231710: MAPT (biochemical pActivity 4.47)
PD230959: MAPT (biochemical pActivity 4.47); POLB (biochemical pActivity 6.15)
ASCORBIC ACID: MAPT (biochemical pActivity 4.5)
WAY-628165: MAPT (biochemical pActivity 4.5)
WAY-330749: MAPT (biochemical pActivity 4.5)
Necrostatin-34: MAPT (biochemical pActivity 4.5)
PD225970: MAPT (biochemical pActivity 4.5)
PD227914: MAPT (biochemical pActivity 4.5)
PD228285: MAPT (biochemical pActivity 4.5)
PD229250: MAPT (biochemical pActivity 4.5)
